Dbf4-dependent protein kinase complex
Candida albicans SC5314, Gene Ontology annotations

A heterodimeric protein complex required for the activation of DNA replication origins; comprises a catalytic subunit and a regulatory subunit (in Saccharomyces, Cdc7p and Dbf4p, respectively); complexes identified in other species generally contain proteins related to the Saccharomyces proteins.

Identifier: GO:0031431
Synonyms: DDK
Parent terms: is a nuclear protein-containing complex; is a serine/threonine protein kinase complex
Aspect: cellular component
Evidence codes: IBA biological aspect of ancestor; IDA direct assay

Genes annotated directly (2):
- CDC7 (serine/threonine protein kinase): part of, IDA PMID:27644158
- DBF4 (protein serine/threonine kinase activating protein): part of, IDA PMID:27644158; IBA
